microRNA set: regulation of cell cycle phase transition (GO:1901987)
Species: Mus musculus
Database: miEAA, GO Annotations indirect mature

microRNAs (1):
- mmu-miR-3109-3p
